# OLOMOUCINE

Organism: Homo sapiens
Source: Probes & Drugs

Targets (25):
- KDM4E (lysine demethylase 4E): biochemical pActivity 4.6
- LEF: biochemical pActivity 4.9
- CCNA2 (cyclin A2): biochemical pActivity 5.08; cellular pActivity 5.16
- SMN1 (survival of motor neuron 1, telomeric): biochemical pActivity 4.6
- CCNB1 (cyclin B1): biochemical pActivity 5.16
- CCNA1 (cyclin A1): biochemical pActivity 5.08; cellular pActivity 5.16
- NFKB1 (nuclear factor kappa B subunit 1): biochemical pActivity 5.2
- GAA (alpha glucosidase): biochemical pActivity 4.85
- TDP1 (tyrosyl-DNA phosphodiesterase 1): biochemical pActivity 7.05
- CDK2 (cyclin dependent kinase 2): inhibitor; biochemical pActivity 5.16; cellular pActivity 5.16
- CDK5R1 (cyclin dependent kinase 5 regulatory subunit 1): biochemical pActivity 5.16
- CYP1A2 (cytochrome P450 family 1 subfamily A member 2): biochemical pActivity 5.3
- MAPT (microtubule associated protein tau): biochemical pActivity 4.35
- CDK5 (cyclin dependent kinase 5): inhibitor; biochemical pActivity 5.52
- CDK1 (cyclin dependent kinase 1): biochemical pActivity 5.16
- CCNE1 (cyclin E1): biochemical pActivity 5.22
- CYP3A4 (cytochrome P450 family 3 subfamily A member 4): biochemical pActivity 4.8
- MAPK1 (mitogen-activated protein kinase 1): biochemical pActivity 5.16
- CCNB3 (cyclin B3): biochemical pActivity 5.16; cellular pActivity 5.16
- MAPK3 (mitogen-activated protein kinase 3): biochemical pActivity 4.56
- ALOX15 (arachidonate 15-lipoxygenase): biochemical pActivity 4.8
- CYP2D6 (cytochrome P450 family 2 subfamily D member 6 (gene/pseudogene)): biochemical pActivity 5.9
- ALDH1A1 (aldehyde dehydrogenase 1 family member A1): biochemical pActivity 4.35
- CCNB2 (cyclin B2): biochemical pActivity 5.16; cellular pActivity 5.16
- CCNE2 (cyclin E2): biochemical pActivity 5.16
